Coffin-Siris syndrome 4
Mus musculus, Alliance of Genome Resources disease annotations

A Coffin-Siris syndrome that has material basis in an autosomal dominant mutation of the SMARCA4 gene on chromosome 19p13.2.

Identifier: DOID:0070046
Synonyms: autosomal dominant mental retardation 16; CSS4; INTELLECTUAL DISABILITY, AUTOSOMAL DOMINANT 16; MRD16
Parent terms: is a Coffin-Siris syndrome
Evidence codes: IEA electronic annotation

Associated genes (1):
- Smarca4 (SWI/SNF related, matrix associated, actin dependent regulator of chromatin, subfamily a, member 4): implicated via orthology, IEA based on SMARCA4 (Hsa)
